Organism: Mus musculus
Source: miEAA, miRTarBase mature

microRNAs (7):
- mmu-miR-7b-5p
- mmu-miR-340-5p
- mmu-let-7b-5p
- mmu-miR-9-5p
- mmu-miR-15a-5p
- mmu-miR-1264-3p
- mmu-miR-742-3p

microRNA set: Ncor1
